Sema3c
Mus musculus, miEAA, miRTarBase mature

microRNAs (3):
- mmu-miR-301b-3p
- mmu-miR-17-5p
- mmu-miR-181a-5p
